Set: 17123152-Table3a
Species: Homo sapiens
Database: Harmonizome dataset GeneSigDB Published Gene Signatures
Study: PMID:17123152
Link: http://genesigdb.org/genesigdb/signaturedetail.jsp?signatureId=17123152-Table3a
Set type: PubMedID
Association: gene-PubMedID associations by PubMedID of publication reporting gene signature
Measurement: association by data aggregation

Genes (54):
ABCC1, ASPN, CALU, CCL8, CD48, CDC45, CILP, COL11A1, COL1A2, COL3A1, COL5A1, COL5A2, COL6A1, CORO1A, CR2, CTHRC1, CTSK, ECM1, FBN1, FCGR3B, FMO1, FN1, FOXO1, GPNMB, GREM1,
GRP, HTRA1, HTRA3, ITGBL1, KRT14, LGALS1, LUM, MMP2, MMP7, MRC2, OGN, PCOLCE, PDGFRL, PDK4, POSTN, PTPRC, RFTN1, RUNX2, SFRP2, SNAI2, SPOCK1, SPON1, SRGN, STEAP1, TGFB3,
TMEM158, TNFAIP6, TXNIP, VCAN
